Disease: chronic asthma
Species: Xenopus laevis
Database: Alliance of Genome Resources disease annotations
Description: An asthma that is characterized by the development of persistent airway inflammation and recurrent attacks of breathlessness and wheezing, which vary in severity and frequency.
Identifier: DOID:0080809
Synonyms: chronic obstructive asthma; chronic obstructive asthma with acute exacerbation; chronic obstructive asthma with status asthmaticus
Parent terms: is a asthma
Child terms with annotated genes: extrinsic asthma (27); childhood-onset asthma (36); nocturnal asthma (3); intrinsic asthma (41)
Evidence codes: IEA electronic annotation

Associated genes (2):
- pgap3.L (post-GPI attachment to proteins 3 L homeolog): implicated via orthology, IEA based on PGAP3 (Hsa)
- zpbp2.L (zona pellucida binding protein 2 L homeolog): implicated via orthology, IEA based on ZPBP2 (Hsa)

Further genes annotated to more specific terms (87):
- tacr1.L (tachykinin receptor 1 L homeolog)
- ppia.S (peptidylprolyl isomerase A (cyclophilin A) S homeolog)
- ptgfr.L (prostaglandin F receptor (FP) L homeolog)
- dennd1b.L (DENN/MADD domain containing 1B L homeolog)
- ptgir.S (prostaglandin I2 receptor S homeolog)
- ptger4.S (prostaglandin E receptor 4 S homeolog)
- nos2.L (nitric oxide synthase 2 L homeolog)
- tnc.S (tenascin C S homeolog)
- hpgds.S (hematopoietic prostaglandin D synthase S homeolog)
- ifngr2.L (interferon gamma receptor 2 (interferon gamma transducer 1), gene 1 L homeolog)
- sema3d.L (semaphorin 3D L homeolog)
- alox5.L (arachidonate 5-lipoxygenase L homeolog)
- wdr36.S (WD repeat domain 36 S homeolog)
- nos1.L (nitric oxide synthase 1 L homeolog)
- ptger2.L (prostaglandin E receptor 2 L homeolog)
- ptgir.L (prostaglandin I2 receptor L homeolog)
- cysltr1.L (cysteinyl leukotriene receptor 1 L homeolog)
- dennd1b.S (DENN/MADD domain containing 1B S homeolog)
- ikzf3.S (IKAROS family zinc finger 3 S homeolog)
- cyp27b1.S (cytochrome P450 family 27 subfamily B member 1 S homeolog)
- il6.S (interleukin 6 S homeolog)
- tbx21.L (T-box 21 L homeolog)
- trpa1.L (transient receptor potential cation channel, subfamily A, member 1 L homeolog)
- stip1.S (stress induced phosphoprotein 1 S homeolog)
- il6.L (interleukin 6 L homeolog)
- edn1.S (endothelin 1 S homeolog)
- vdr.L (vitamin D receptor L homeolog)
- ptger2.S (prostaglandin E receptor 2 S homeolog)
- hlx.S (H2.0 like homeobox S homeolog)
- ccl5.S (chemokine (C-C motif) ligand 5 S homeolog)
- stip1.L (stress induced phosphoprotein 1 L homeolog)
- ppia.L (peptidylprolyl isomerase A (cyclophilin A) L homeolog)
- wdr36.L (WD repeat domain 36 L homeolog)
- trpa1.S (transient receptor potential cation channel, subfamily A, member 1 S homeolog)
- pkdcc.L (protein kinase domain containing, cytoplasmic, gene 1 L homeolog)
- epx.L (eosinophil peroxidase L homeolog)
- alox5.S (arachidonate 5-lipoxygenase S homeolog)
- nfkbia.L (NFKB inhibitor alpha L homeolog)
- rcbtb1.L (regulator of chromosome condensation (RCC1) and BTB (POZ) domain containing protein 1 L homeolog)
- ptgs2.L (prostaglandin-endoperoxide synthase 2 L homeolog)
- cysltr1.S (cysteinyl leukotriene receptor 1 S homeolog)
- rcbtb1.S (regulator of chromosome condensation (RCC1) and BTB (POZ) domain containing protein 1 S homeolog)
- cdhr3.L (cadherin related family member 3 L homeolog)
- rora.L (RAR related orphan receptor A L homeolog)
- ltc4s.2.L (leukotriene C4 synthase, gene 2 L homeolog)
- sema3d.S (semaphorin 3D S homeolog)
- pkdcc.2.L (protein kinase domain containing, cytoplasmic L homeolog)
- pcdh1.L (protocadherin 1 L homeolog)
- cacng6.S (calcium channel, voltage-dependent, gamma subunit 6 S homeolog)
- ccl5.L (chemokine (C-C motif) ligand 5 L homeolog)
- glcci1.L (glucocorticoid induced 1 L homeolog)
- cacng6.L (calcium channel, voltage-dependent, gamma subunit 6 L homeolog)
- ptgs2.S (prostaglandin-endoperoxide synthase 2S homeolog)
- ptger3.S (prostaglandin E receptor 3 S homeolog)
- adrb2.L (adrenoceptor beta 2 L homeolog)
- ikzf3.L (IKAROS family zinc finger 3 L homeolog)
- nos1.S (nitric oxide synthase 1 S homeolog)
- adrb2.S (adrenoceptor beta 2 S homeolog)
- hlx.L (H2.0 like homeobox L homeolog)
- chit1.S (chitinase 1 (chitotriosidase) S homeolog)
- edn1.L (endothelin 1 L homeolog)
- adcy9.S (adenylate cyclase 9 S homeolog)
- hpgds.L (hematopoietic prostaglandin D synthase L homeolog)
- tnc.L (tenascin C L homeolog)
- ptger4.L (prostaglandin E receptor 4 L homeolog)
- tacr1.S (tachykinin receptor 1 S homeolog)
- ptgfr.S (prostaglandin F receptor (FP) S homeolog)
- tap2.L (transporter 2, ATP-binding cassette, sub-family B (MDR/TAP) L homeolog)
- ifngr2.S (interferon gamma receptor 2 (interferon gamma transducer 1), gene 1 S homeolog)
- ptger3.L (prostaglandin E receptor 3 L homeolog)
- nos2.S (nitric oxide synthase 2 S homeolog)
- pkdcc.2.S (protein kinase domain containing, cytoplasmic S homeolog)
- tbxa2r.S (thromboxane A2 receptor S homeolog)
- vdr.S (vitamin D receptor S homeolog)
- tbxa2r.L (thromboxane A2 receptor L homeolog)
- rora.S (RAR related orphan receptor A S homeolog)
- cyp27b1.L (cytochrome P450 family 27 subfamily B member 1 L homeolog)
- pkdcc.S (protein kinase domain containing, cytoplasmic, gene 1 S homeolog)
- gc.S (group-specific component (vitamin D binding protein) S homeolog)
- adcy9.L (adenylate cyclase 9 L homeolog)
- tbx21.S (T-box 21 S homeolog)
- nfkbia.S (NFKB inhibitor alpha S homeolog)
- glcci1.S (glucocorticoid induced 1 S homeolog)
- pcdh1.S (protocadherin 1 S homeolog)
- timd4.L (T cell immunoglobulin and mucin domain containing 4 L homeolog)
- fancc.L (FA complementation group C L homeolog)
- npsr1.L (neuropeptide S receptor 1 L homeolog)
